# Trifunctional Protein Deficiency With Myopathy And Neuropathy

Organism: Homo sapiens
Source: Enrichr library DisGeNET
Set type: genes associated with a disease
Resource: https://www.disgenet.org

Genes (15):
COX8A HADHB EHHADH DHDDS HADHA ACADVL TUBA8 MRRF INHCAP COX5A HADH CHPT1 TRIM39 CPOX PRKG1
